Set: regulation of meiotic nuclear division (GO:0040020)
Species: Caenorhabditis elegans
Database: WormEnrichr library Coexpression Predicted GO Biological Process 2018
Set type: genes predicted for the term from their co-expression with genes already linked to it

Genes (200):
pos-1, cdc-25.1, wee-1.3, C17G10.1, age-1, zyg-9, rga-3, acly-2, meg-1, ptr-2, him-17, such-1, imb-2, ubr-5, crml-1, sun-1, tbc-2, eri-1, wago-4, npp-21, F44E7.4, isw-1, ifet-1, psme-4, rpn-5,
egg-5, rad-51, gpd-1, meg-4, him-1, orc-1, ani-1, gld-3, mans-4, aka-1, lem-3, cyp-31A3, T16G12.6, htp-3, rde-3, csr-1, usp28, ima-2, glp-1, ints-2, pup-2, egg-4, F52B5.2, nfx-1, pgap-1,
fem-3, daz-1, sin-3, coh-4, him-6, gpa-16, rict-1, ZK973.1, mut-7, srgp-1, mes-1, ints-1, pold-1, klp-18, chl-1, mex-6, natc-1, rpn-2, zyg-11, pole-1, athp-2, mex-1, him-3, pash-1, nmy-2,
rtel-1, sdha-2, ego-1, puf-3, hrde-1, puf-6, kca-1, samp-1, cpb-3, drsh-1, lex-1, klp-19, mut-14, hira-1, cyb-2.2, czw-1, puf-8, npp-15, zwl-1, rnp-8, npp-9, let-99, hpo-9, tdpt-1, zipt-7.1,
ulp-1, npp-14, spn-4, puf-5, drp-1, apc-1, sel-5, mrp-7, gfat-2, tim-1, hcp-2, gpd-4, F25G6.9, ani-2, clk-2, abi-1, imb-3, nasp-2, nos-1, npp-10, patr-1, hop-1, efa-6, hcp-4, par-4,
zyg-12, gon-4, mex-5, cdc-48.1, gld-1, ntl-2.2, gon-14, kin-4, snpc-1.2, ima-1, gld-4, rcor-1, npp-3, cpg-1, prg-1, edc-3, glh-2, oma-2, cas-2, rpn-1, zif-1, cyp-31A2, msh-2, ufd-3, cye-1,
K12D12.5, Y57A10A.31, meg-2, npp-6, usip-1, tbp-1, daf-18, marc-3, dagl-2, ect-2, mre-11, scc-1, ari-1.4, mes-4, spd-2, sep-1, icp-1, mrp-4, sqv-5, hsr-9, cgh-1, F26F2.7, smc-4, eif-2A, dna-2,
rme-2, uba-1, spd-5, elli-1, rpn-9, rod-1, npp-7, wrn-1, usp-46, mel-28, cdt-2, plk-1, hcp-1, aptf-3, T05H10.1, tbcd-1, inx-22, cpna-3, xpf-1, cec-10, par-3, msh-6, gla-3, ced-3, rrf-3
